HHT1
Saccharomyces cerevisiae, YeastEnrichr library PPI Hubs BioGRID 2018

Set type: interaction partners of the named gene

Genes (611):
VMA8 SLA1 TMA23 PNO1 PET127 HMT1 MAG1 SLA2 SFH1 RPC53 JSN1 RSC6 SUM1 NGG1 YKR018C RGD2 PPZ2 ADA2 PDP3 SAS3 RRP6 DBF4 NOC4 HAS1 ARP8
TAE1 TAH11 CCT5 SWD1 RFC2 OKP1 ELP6 HIS3 CBF5 SNT2 RPB11 RSC3 NOP14 SCD5 ASE1 PKC1 SCM3 ING4 HHF1 DNM1 RPA190 RFC5 YTA7 ULP1 IDH1
LEO1 SEC28 MOT3 NEW1 PUF3 RXT2 PSE1 SET5 TEL2 HTZ1 RPB2 CHK1 SGF73 EXO70 PHO2 IPI3 NTO1 SWI5 SLX9 SLH1 SKO1 ORC5 AKL1 CCE1 UPC2
PRE10 FAA3 SNF6 WHI4 NOG1 IFA38 MAG2 TCB1 RLF2 ORC2 ABF2 ENV7 RPT1 UBC4 HDA1 PAM1 CDC19 KSP1 ARP9 YJR029W POB3 ING5 TPT1 RCO1 SKT5
NAB6 SFB2 HIR1 SPC29 CCDC101 GCN5 IOC3 ASK10 ARP7 DRS1 SDC1 SGF29 VPS13 RPB10 ISW1 ATG2 POL1 DBP9 RIF1 ITC1 YOR142W-B NASP ROD1 YME2 RRN9
TCP1 TUP1 PRS1 UTP20 TOM1 RTT101 NOG2 HHT2 HSL1 MRPL35 EXO5 REG1 ECM30 PIB2 RVB2 MRC1 SUB2 GIC2 RFC4 FIP1 URB1 STB4 TIF6 DHH1 PUP2
POL2 NOC2 SIR2 MAK21 RVS161 SEC16 UTP7 SNU114 CYR1 MSB1 RPF2 SMC2 EXO84 SSD1 ASF1 TOM40 MAM33 CDC39 LSC1 CMR1 PCT1 SRP40 COG6 RGR1 ECM29
MSH2 CSE4 MTC1 ARP4 HTB2 DBP2 HTB1 VPS1 LCB5 BMH1 YPL150W XRN1 SAC7 RLP24 NMD3 TOR1 VTC3 ORC1 SNF2 EIS1 SEC1 ORC3 EAF3 DBP7 PUF2
RAD59 GCD11 CHD1 SUP35 IKI3 ATXN7 BRF1 PUF4 MCM2 GLT1 NUP49 ING1 SET2 SSF1 PRB1 PRE9 TCB3 DBP8 HHF2 SPT21 UTP22 RPC40 YTA6 CHC1 ARP2
BDF1 SIN3 YLR227W-B HXT7 CIN8 NPC2 YGL039W RET1 MUK1 SET1 CKA2 MRP7 TIF35 RSP5 BNR1 PDE2 ACC1 HIR3 YDR261W-B HTL1 VAC8 YGR130C SRP1 RRB1 DEP1
ADR1 MSN4 ELP4 SPP1 MGT1 PHO23 SNX41 CIP1 FKS1 SNF5 NHP6A YAP1802 IES1 RAD54 PIN4 SEC3 CCT2 SUS1 MED1 IOC4 RFC3 RTT109 VTS1 MPT5 HIR2
RBG2 RPA49 SPT16 RBG1 SAM50 SUI2 UPF3 BEM2 VPS60 TOP2 BMH2 ARC1 LSP1 RSC9 HTA2 YBL005W-B MOT2 TAF9 SAN1 HOS3 TOP1 RPT3 DNMT1 PGC1 DHR2
BRX1 MRM1 MHF2 MIG1 HIF1 STP1 MSI1 TAF6 YMR050C MRPL22 PDR1 SDD3 PIK1 HAT2 YEF3 RIX7 CTI6 EBP2 SPA2 SKN7 CDC1 YBP2 PSP1 JHD1 PRE6
SNF1 RPC10 PDR16 RVB1 GIN4 PRS3 PAT1 YKU80 RPH1 DPB4 RPC31 YKT6 PRP39 CKA1 SEC10 IKI1 HSH155 STE7 DBP1 TAF2 CCT3 GCD1 AZF1 SWP82 MSS116
RPO31 PRS5 YDR341C TAF14 CBK1 IOC2 BRO1 MYO4 ENP2 YPK1 RIM1 EFR3 YKU70 HST3 MIT1 RAD53 RCY1 UAF30 APE1 HHT1 HOG1 DSN1 STH1 KRI1 RPO21
MSH6 HOS2 PRE5 MRPL17 PIM1 TOA2 GSC2 SET3 SWI3 SWI1 VMA6 ICS2 WHI3 HMO1 TWF1 NAB2 GPD1 RMP1 YNG1 SMC3 LSB1 MCM7 CHA1 APL3 SPT10
TAO3 PSH1 IES2 MDL1 CTK1 RNA1 MRX6 HEK2 HEM14 RSC8 CCR4 ING3 IES6 SNF12 YAP1801 CUE3 BOI2 DOT1 YAP1 CDC28 SRB5 PUB1 KRE33 TOP3 NUM1
RAT1 NAN1 YPR089W HAT1 MRPL36 MIR1 SWC4 GVP36 MYO2 SPO14 PDR5 YAF9 END3 RRP8 GCD6 RRP5 SWD3 RGT1 RPA43 SWD2 TIF4631 ACS2 LSM1 TRA1 DIG1
TRP2 LDB7 NAP1 BYE1 NUP157 BCK1 VID27 ATG26 DBF2 RFA1 MAD2 SNF11 STE5 CTF18 NUP60 MCM4 NPL6 MRPL7 FPR4 MCM3 VIP1 FAA1 MMS22 APL4 GGA2
RFA2 SWI6 YCG1 RCM1 RRN10 RPN1 CLU1 PAN1 NOP7 ING2 RRP12 UTP10 RPB7 RTG3 UBC5 SPT7 ALT1 CDC14 DIM1 MEK1 YCL020W YMR315W FHL1 MAK5 VPS75
TIF34 RSC4 TGL4 RTT102 BMS1 MRH4 AME1 SLF1 CAC2 SCC4 APM3 IPL1 MAE1 GIS2 ELP3 PHO81 RFA3 RTT106 RRN5 LYS14 BNI1 HSP42 SIN4 NRD1 TRP5
EDC3 RKM5 KIN1 RPB8 POL3 FUN30 KRR1 HHO1 AFG1 KAP123 RPC82 SGD1 EAF1 PDB1 SIF2 GFA1 RSC30 CLA4 SUP45 PDR11 SRO9 TFG1 RSE1 RPA135 RIO1
ISW2 EPL1 MOT1 VTC4 VMR1 PIF1 GIP2 SDA1 SPT6 BOI1 BEM3 RPB5 ATG1 GRS2 YCL019W FAB1 NHP6B RFC1 RPB3 SIR3 CDC3 YNG2 FAA4 ESA1 ALK1
UME1 HST2 ECM21 TAF4 PSP2 GCN20 COG4 MED8 CUE1 SER1 YCR087C-A SEC18 RIX1 HTA1 RCL1 CDC33 RSC2 RPD3 CDC53 IDH2 PHO4 RSC58 RSC1 SRM1 SIR4
INO80 VAC7 MCM6 RPC17 ECM5 TAF1 PBA1 RPC37 RPB4 KAP104 JHD2
